urinary bladder cancer
Homo sapiens, Alliance of Genome Resources disease annotations

An urinary system cancer that results in malignant growth located in the urinary bladder.

Identifier: DOID:11054
Synonyms: bladder cancer; bladder cancers; cancer of bladder; cancer of the bladder; malignant tumor of urinary bladder; tumor of the bladder
Parent terms: is a urinary system cancer; is a Urinary Bladder Neoplasm
Child terms with annotated genes: bladder carcinoma (7)
Evidence codes: IAGP association of genotype and phenotype; IDA direct assay; IEA electronic annotation; IEP expression pattern; IMP mutant phenotype

Associated genes (178):
- AKT1: marker, IEP PMID:18190825
- ALOX12: marker, IEP PMID:14532840
- AMACR: implicated, IDA PMID:18648853
- ANG: marker, IEP PMID:15912517; IEP PMID:15329320
- APEX1: implicated, IAGP PMID:19041121
- AREG: marker, IEP PMID:11507076
- ATP5MC2: implicated, IDA PMID:26929985
- AURKA: marker, IEP PMID:18485461
- AXIN1: implicated, IAGP PMID:31143301
- BAX (BCL2 associated X, apoptosis regulator): marker, IEP PMID:18452128
- BCL2: marker, IEP PMID:18342927 | implicated, IDA PMID:18094410
- BCL2L1: marker, IEP PMID:18342927
- BIRC5 (baculoviral IAP repeat containing 5): marker, IEP PMID:17905101
- BRCA1: implicated, IDA PMID:18094410
- CA9: marker, IEP PMID:14520462
- CASP3: marker, IEP PMID:17267327
- CASP9: implicated, IAGP PMID:19412632; IAGP PMID:19252927
- CAV1: marker, IEP PMID:12866378
- CBX7: marker, IEP PMID:18984978
- CCND1: marker, IEP PMID:12372886
- CCND3 (cyclin D3): marker, IEP PMID:16482499
- CCNE1 (cyclin E1): marker, IEP PMID:18047954; IEP PMID:16739882
- CCNG1: marker, IEP PMID:27982046
- CD44: marker, IEP PMID:16321281
- CD82: marker, IEP PMID:17290345; IEP PMID:14706010
- CD9: marker, IEP PMID:14534881
- CDC25A: implicated, IDA PMID:17145867
- CDC25B: marker, IEP PMID:19383904
- CDH1: marker, IEP PMID:17760743 | marker via orthology, IEA based on Cdh1 (Rno)
- CDH13: implicated, IDA PMID:18094410
- CDK1: implicated, IMP PMID:17145867
- CDK4: marker via orthology, IEA based on Cdk4 (Rno) | implicated, IAGP PMID:11971182
- CDKN1B: marker, IEP PMID:18334837
- CDKN2A: implicated, IAGP PMID:15897688; IDA PMID:17119258 | marker, IEP PMID:18234280
- CDKN2B: implicated, IAGP PMID:15590562; IAGP PMID:16624482
- CHEK2: implicated, IAGP PMID:17918154 | marker via orthology, IEA based on Chek2 (Rno)
- COL6A3: marker, IEP PMID:30066698
- COMT: marker, IEP PMID:15596044
- CTNNA1: marker, IEP PMID:17760743
- CTNNB1 (catenin beta 1): marker, IEP PMID:17175927 | implicated via orthology, IEA based on Ctnnb1 (Mmu)
- CTSB: marker, IEP PMID:15183956
- CXCR2: implicated, IAGP PMID:19252927
- CYP1A1: implicated, IAGP PMID:18979064 | marker, IEP PMID:21990318
- CYP1B1: marker, IEP PMID:21990318
- CYP2C9: implicated, IAGP PMID:16985032
- DAPK1: implicated, IDA PMID:12124340
- DNMT1: marker, IEP PMID:14634451
- DUSP1: marker, IEP PMID:17690186
- E2F1: marker, IEP PMID:20421545
- EEF1E1: marker, IEP PMID:24917520
- EGFR: marker, IEP PMID:16685269; IEP PMID:18006009
- ENO2: marker, IEP PMID:17951193
- EPHX1: implicated, IAGP PMID:19252927
- ERBB2 (erb-b2 receptor tyrosine kinase 2): marker, IEP PMID:16685269 | implicated, IDA PMID:16771730
- ERBB3: marker, IEP PMID:16685269
- ERBB4: marker, IEP PMID:16685269; IEP PMID:18006009
- ERCC2: implicated, IAGP PMID:25316812
- ESR2: marker, IEP PMID:23612777
- EZH2 (enhancer of zeste 2 polycomb repressive complex 2 subunit): marker, IEP PMID:21539681
- F2: marker, IEP PMID:22236518
- FANCA: implicated, IAGP PMID:19237606
- FAS: implicated, IAGP PMID:16538171
- FASLG: implicated, IAGP PMID:16538171
- FGF1: implicated, IMP PMID:11908679
- FGF2: implicated, IMP PMID:11908679
- FGFR2 (fibroblast growth factor receptor 2): implicated, IAGP PMID:10602477; IAGP PMID:16969861
- FGFR3: implicated, IAGP PMID:10471491; IMP PMID:18413799; IAGP; 2 more | marker, IEP PMID:18072261
- FHIT: implicated, IDA PMID:15154012; IDA PMID:11751381
- FN1: marker, IEP PMID:20012564
- GSTM1: implicated, IAGP PMID:18544563
- GSTP1: marker via orthology, IEA based on Gstp1 (Rno) | implicated, IAGP PMID:18544563; IAGP PMID:9111193
- GSTT1: implicated, IAGP PMID:18544563
- H19: implicated, IAGP PMID:11726548; IMP PMID:18950807; IAGP PMID:18262338
- HK1: implicated via orthology, IEA based on Hk1 (Rno)
- HMBS: marker, IEP PMID:16600798
- HRAS: marker, IEP PMID:19762144 | implicated, IAGP PMID:16818665; IAGP
- HSPA1A: implicated, IMP PMID:19914824
- ICAM1: marker, IEP PMID:7686390
- IFNG: marker, IEP PMID:22906662
- IGFBP3: marker, IEP PMID:12544349
- IL1B: marker, IEP PMID:21308147
- IL1RN: implicated, IAGP PMID:19489682; IAGP PMID:16698387
- IL2: implicated, IDA PMID:3262172
- JUP: marker, IEP PMID:17363521; IEP PMID:9783980
- KDM4A: marker, IEP PMID:23603248
- KDM4B: marker, IEP PMID:21930796
- KDM5B (lysine demethylase 5B): marker, IEP PMID:20226085
- KDR: marker, IEP PMID:12940780 | implicated, IMP PMID:12215294
- KISS1: marker, IEP PMID:12547718
- KIT: marker, IEP PMID:15502806
- KRAS: implicated, IAGP PMID:1553789; IAGP
- KRT5: marker via orthology, IEA based on Krt5 (Rno)
- MAP2K4: implicated, IAGP PMID:15665277
- MDM2: marker, IEP PMID:27798881
- MGMT (O-6-methylguanine-DNA methyltransferase): implicated, IAGP PMID:15885889
- MIR152 (microRNA 152): marker, IEP PMID:30015946
- MIR494: implicated, IMP PMID:36098468
- MKI67: marker via orthology, IEA based on Mki67 (Rno)
- MLH1: marker, IEP PMID:15296997
- MMP1: implicated, IAGP PMID:17986285 | marker, IEP PMID:11705862
- MMP13: marker, IEP PMID:11054671
- MMP2: marker, IEP PMID:17466450
- MMP9: marker, IEP PMID:17466450
- MRE11: implicated, IAGP PMID:18638378
- MSH2 (mutS homolog 2): marker, IEP PMID:18254781 | implicated, IAGP PMID:18389386; IAGP PMID:26385421; IAGP PMID:22883484
- MSH6: marker, IEP PMID:18254781
- MT-ATP8: implicated, IAGP PMID:15254717
- MT-CYB: implicated, IAGP PMID:18245469
- MT-ND2: implicated, IAGP PMID:15254717
- MTHFR (methylenetetrahydrofolate reductase): implicated, IAGP PMID:19837268; IAGP PMID:22126575; IAGP PMID:20146887
- MTR: implicated, IAGP PMID:19837268
- MUC1: marker, IEP PMID:10468735
- MUC5B: implicated, IAGP PMID:19191526
- MYC: marker, IEP PMID:20939013 | implicated, IAGP PMID:23284801
- NAT2: implicated, IAGP PMID:16327307
- NCSTN: implicated via orthology, IEA based on Ncstn (Mmu)
- NME1: marker, IEP PMID:7614395
- NME2: marker, IEP PMID:7614395
- NOS3: marker, IEP PMID:10475345
- NQO1: implicated via orthology, IEA based on Nqo1 (Rno)
- PHB1: marker via orthology, IEA based on Phb1 (Rno)
- PLAU: implicated via orthology, IEA based on Plau (Rno) | implicated, IAGP PMID:16825821 | marker, IEP PMID:18336603
- PLK1: implicated, IMP PMID:15761500 | marker, IEP PMID:16837776
- PMF1: implicated, IDA PMID:19088041
- PMS2: implicated, IAGP PMID:19692168
- PPARG: marker via orthology, IEA based on Pparg (Rno)
- PRKCA: marker, IEP PMID:16008942; IEP PMID:15922420
- PTEN: implicated, IAGP PMID:9671402 | implicated via orthology, IEA based on Pten (Mmu) | marker, IEP PMID:18190825
- PTGS2: implicated, IAGP PMID:18381966 | marker, IEP PMID:21255800
- RALBP1: marker, IEP PMID:17606711
- RASSF1: implicated, IDA PMID:18702824
- RB1: implicated, IAGP | marker, IEP PMID:17026804
- RELA: marker, IEP PMID:18188593
- RETN: marker, IEP PMID:18373357
- RHOA: marker, IEP PMID:12855641
- RRAS (RAS related): implicated via orthology, IEA based on RAS1 (Sce)
- RRAS2: implicated via orthology, IEA based on RAS1 (Sce)
- RRM2: marker, IEP PMID:21139803 | marker via orthology, IEA based on Rrm2 (Rno)
- RUNX3: implicated, IAGP PMID:16230397
- S100A8: marker, IEP PMID:17970044 | marker via orthology, IEA based on S100a8 (Rno)
- S100A9: marker, IEP PMID:17970044 | marker via orthology, IEA based on S100a9 (Rno)
- S100B: marker, IEP PMID:17970044 | marker via orthology, IEA based on S100b (Rno)
- SERPINE1: implicated, IDA PMID:19010488
- SFN: marker, IEP PMID:17645415
- SLC11A1: implicated, IAGP PMID:16516037
- SMAD4 (SMAD family member 4): marker, IEP PMID:11783019
- SOCS1: implicated, IDA PMID:16242928; IDA PMID:17522834
- SOD2: marker, IEP PMID:17974967
- SOX4: implicated, IDA PMID:16585165
- SPARC (secreted protein acidic and cysteine rich): marker, IEP PMID:17149610; IEP PMID:11696817
- SPINK1: marker, IEP PMID:16327984
- SPP1 (secreted phosphoprotein 1): marker, IEP PMID:21483670
- SRSF9 (serine and arginine rich splicing factor 9): marker, IEP PMID:22178073
- SULT1A1: implicated, IAGP PMID:14643027
- TERC: marker, IEP PMID:16104909; IEP PMID:17644139
- TERT: implicated, IDA PMID:17644139
- TFF1: marker, IEP PMID:18283638
- TGFBR1: implicated, IMP PMID:9363992
- THBS1: marker, IEP PMID:20299037
- TIMP2: marker, IEP PMID:17374529; IEP PMID:17466450
- TIMP3: implicated, IDA PMID:18082200
- TLR2: implicated, IAGP PMID:23142523
- TNFRSF10A: implicated, IAGP PMID:16217763
- TOP2A: marker, IEP PMID:19913893
- TP53: marker, IEP PMID:18208803
- TP63: marker, IEP PMID:19690775
- TP73: marker, IEP PMID:10383132
- TYMP: marker, IEP PMID:16937303
- TYMS: implicated via orthology, IEA based on Tyms (Rno)
- UBE2I: marker, IEP PMID:16407042
- VEGFA: marker, IEP PMID:22895562
- VEGFC: marker, IEP PMID:17094484
- VEGFD: marker, IEP PMID:17970053
- VHL: marker via orthology, IEA based on Vhl (Rno)
- WIF1: marker, IEP PMID:14517837 | implicated, IDA PMID:18325051
- WNT7B: marker, IEP PMID:9461004
- XDH: implicated, IDA PMID:20087949
- XRCC1: implicated, IAGP PMID:18765423; IAGP PMID:18272472

Shown not to apply (3):
- CYP1A1 : not implicated, IAGP PMID:18200441
- MTHFR : not implicated, IAGP PMID:17311259
- XRCC1 : not implicated, IAGP PMID:17425776

Further genes annotated to more specific terms (4):
ACTL7A, CA2, KDM6A, SF3B1
